# tubulin binding

Organism: Xenopus laevis
Source: Gene Ontology annotations
Aspect: molecular function
Evidence codes: IDA direct assay; IEA electronic annotation; ISS sequence or structural similarity

Binding to monomeric or multimeric forms of tubulin, including microtubules.

Genes annotated directly (7):
- tppp3.L (tubulin polymerization-promoting protein family member 3 L homeolog): enables, IEA; ISS
- tubg1.L (tubulin gamma 1 L homeolog): enables, IDA PMID:32538784
- ppp1r42.L (protein phosphatase 1 regulatory subunit 42 L homeolog): enables, ISS
- rita1.L (RBPJ interacting and tubulin associated 1 L homeolog): enables, IEA; ISS
- agtpbp1.L (ATP/GTP binding carboxypeptidase 1 L homeolog): enables, ISS
- stmn1.L (stathmin 1 L homeolog): enables, IDA PMID:32538784
- kif2c.L (kinesin family member 2C L homeolog): enables, IDA PMID:32538784

Genes annotated directly: enables, IEA (14):
cacybp.L, cacybp.S, ckap5.L, ckap5.S, ift81.L, ift81.S, map2.L, map2.S, map4.L, mapt.L, mapt.S, rita1.S, tbcc.L, tppp3.S

Further genes annotated to more specific terms (166):
ccdc181.L, map6.S, tubgcp4.L, kif13b.S, fmn1.L, katnbl1.L, map1b.L, kif13a.S, kif20a.S, kif5a.L, prc1.2.L, ndel1.S, kif22.S, hook1.S, nde1.S, tubgcp2.L, map6.L, ssx2ip.S, kif3a.S, vapb.S, kif13b.L, hook2.L, cep350.S, ssx2ip.L, dcx.L,
gas2.S, znf207.S, kif26a.S, jakmip2.L, katnal2.L, aurka.L, gas2l3.L, kif18b.L, katnal1.L, tbcd.L, tubgcp6.L, XB5953084.L, kif24.L, kif5b.S, kif5c.S, ska3.L, hook3.L, kif26a.L, ska2.L, cep350.L, camsap3.L, camsap2.S, tbca.S, kif11.L, kif18b.S,
tubgcp3.L, drc4.S, ska2.S, kifc1.L, jakmip3.L, kif11.S, hook3.S, katnb1.L, cep57.L, spef1.S, hook1.L, mapre2.S, map1b.S, mapre2.L, katnb1.S, plk1.S, kif3b.S, kif20a.L, gapdh.S, kif22.L, tubgcp3.S, kif2c.S, nde1.L, rgs14.L, kif7.L,
kif14l.L, ift74.S, kifc3.L, jakmip3.S, tubgcp4.S, gas2l2.S, kif5a.S, kif3c.L, prc1.2.S, rae1.S, stard9.L, kif23.S, kif3b.L, tbca.L, itf54.S, kif1c.S, b9d2.L, apc.S, katna1.S, kif2a.L, kif23.L, gas2l1.L, saxo2.L, reep4.S, mapre3.L,
kif16b.L, ndc80.S, fmr1.L, cenpf.L, kif20b.S, saxo6.L, kif17.L, jakmip1.L, ift74.L, macf1.S, kif9.S, kif3a.L, mapre1.S, kif26b.S, fgf13.L, kif2a.S, cenpe.L, kif18a.L, dctn1.S, cep57.S, mapre1.L, fmr1.S, mapre3.S, kif1a.L, kif4a.S,
kif5c.L, kif1b.L, camsap1.S, aurka.S, gas2l2.L, trappc14.L, rgs14.S, kif5b.L, prc1.S, cep57l1.L, dcx.S, tbcb.S, dclk1.S, gas2.L, kifc3.S, cep44.L, apc2.L, gas2l1.S, dst.L, camsap2.L, cep70.L, spast.L, kif3c.S, arl3.S, prc1.L,
map1a.S, washc1.L, ska1.L, apc.L, ndel1.L, kif14.L, kif1a.S, mid1.L, katnal1.S, dctn1.L, jakmip2.S, drg1.L, tbcb.L, spast.S, kif19.S, itf54.L

Identifier: GO:0015631
Parent terms: is a cytoskeletal protein binding
Child terms with annotated genes: microtubule binding (156); alpha-tubulin binding (5); gamma-tubulin binding (12); beta-tubulin binding (8)
